# positive regulation of ERK1 and ERK2 cascade

Organism: Homo sapiens
Source: Gene Ontology annotations
Aspect: biological process
Evidence codes: IBA biological aspect of ancestor; IC inferred by curator; IDA direct assay; IEA electronic annotation; IGI genetic interaction; IMP mutant phenotype; ISS sequence or structural similarity; NAS non-traceable author statement; TAS traceable author statement

Any process that activates or increases the frequency, rate or extent of signal transduction mediated by the ERK1 and ERK2 cascade.

Genes annotated directly (149):
- ACKR3 (atypical chemokine receptor 3): involved in, IMP PMID:22300987
- ADCYAP1 (adenylate cyclase activating polypeptide 1): involved in, IDA PMID:23800469; IBA
- ADRA1A (adrenoceptor alpha 1A): involved in, ISS (part of adrenergic receptor signaling pathway; part of positive regulation of vasoconstriction; part of adrenergic receptor signaling pathway; part of positive regulation of cardiac muscle contraction)
- ADRB3 (adrenoceptor beta 3): involved in, IDA PMID:10207024
- AGER (advanced glycosylation end-product specific receptor): involved in, IGI with APP (happens during prime adult stage) PMID:15457210
- ALKAL1 (ALK and LTK ligand 1): involved in, IDA PMID:26418745; IBA
- ALKAL2 (ALK and LTK ligand 2): involved in, IDA PMID:26418745; IBA
- ALOX15 (arachidonate 15-lipoxygenase): involved in, IMP PMID:21831839
- ANGPT1 (angiopoietin 1): acts upstream of or within positive effect, IDA PMID:18425120 | involved in, IDA PMID:19615361
- APOE (apolipoprotein E): involved in, IMP PMID:28111074
- APP (amyloid beta precursor protein): involved in, IGI with AGER (happens during prime adult stage) PMID:15457210; IDA (occurs in microglial cell; occurs in astrocyte) PMID:18723082; IDA (occurs in astrocyte; occurs in microglial cell) PMID:20141570; IGI with FPR2, MARCO PMID:20141570; 2 more
- ARHGAP8 (Rho GTPase activating protein 8): involved in, IDA PMID:20179103
- ARRB1 (arrestin beta 1): involved in, IDA PMID:10644702; IBA; IEA
- ARRB2 (arrestin beta 2): involved in, IDA PMID:10644702; IMP PMID:12582207; IBA
- BMP2 (bone morphogenetic protein 2): involved in, IMP PMID:19664780; IDA PMID:22540193
- BMPER (BMP binding endothelial regulator): involved in, IDA PMID:18787191
- BRAF (B-Raf proto-oncogene, serine/threonine kinase): involved in, IDA PMID:22065586
- C5AR1 (complement C5a receptor 1): involved in, IDA PMID:22496247
- CALCR (calcitonin receptor): involved in, IGI with RAMP3, APP (part of amylin receptor signaling pathway) PMID:22500019
- CCL19 (C-C motif chemokine ligand 19): involved in, IDA PMID:15778365; IMP (occurs in dendritic cell, human; happens during cellular response to virus; causally upstream of positive regulation of dendritic cell chemotaxis) PMID:25754930
- CCL21 (C-C motif chemokine ligand 21): involved in, IDA PMID:12729902; IDA PMID:15778365
- CCL3 (C-C motif chemokine ligand 3): involved in, IDA (occurs in osteoblast) PMID:21403648
- CCN2 (cellular communication network factor 2): involved in, IDA (occurs in fibroblast) PMID:20008146
- CCR1 (C-C motif chemokine receptor 1): involved in, IMP (occurs in osteoblast) PMID:21403648
- CCR7 (C-C motif chemokine receptor 7): involved in, IC PMID:12729902; IC PMID:15778365
- CD44 (CD44 molecule (IN blood group)): involved in, IDA PMID:17045821; IBA
- CD74 (CD74 molecule): involved in, IMP PMID:12782713; IDA PMID:17045821; IBA; IEA
- CHI3L1 (chitinase 3 like 1): involved in, IMP PMID:21385870
- CHRNA7 (cholinergic receptor nicotinic alpha 7 subunit): involved in, ISS (occurs in hippocampal formation; part of response to nicotine; has input MAPK1); ISS (happens during prime adult stage; occurs in hippocampal formation); ISS (occurs in cingulate cortex; occurs in neuron projection; occurs in dentate gyrus of hippocampal formation; occurs in neuron projection); ISS; 1 more
- CRKL (CRK like proto-oncogene, adaptor protein): involved in, IMP (has input MAPK3; occurs in glial cell; has input MAPK1; occurs in glial cell) PMID:23959425; IBA; IEA
- CX3CL1 (C-X3-C motif chemokine ligand 1): involved in, TAS (occurs in hippocampal neuron) PMID:24352739
- CXCL17 (C-X-C motif chemokine ligand 17): involved in, IMP PMID:23115081
- DDT (D-dopachrome tautomerase): involved in, IGI with MIF (occurs in macrophage) PMID:21817065
- DENND2B (DENN domain containing 2B): acts upstream of or within, IDA PMID:9632734
- DSTYK (dual serine/threonine and tyrosine protein kinase): involved in, IMP PMID:23862974; IBA
- DUSP15 (dual specificity phosphatase 15): involved in, IBA; IEA
- EGFR (epidermal growth factor receptor): involved in, IDA PMID:20551055; IMP PMID:21673316; IEA
- ERBB4 (erb-b2 receptor tyrosine kinase 4): involved in, IMP PMID:10348342; IEA
- F2RL1 (F2R like trypsin receptor 1): involved in, IDA PMID:10725339; ISS; IBA; IEA
- FBXW7 (F-box and WD repeat domain containing 7): acts upstream of, ISS
- FERMT2 (FERM domain containing kindlin 2): involved in, IDA (part of positive regulation of epithelial to mesenchymal transition) PMID:24226523
- FGA (fibrinogen alpha chain): involved in, IDA (occurs in endothelial cell) PMID:10903502; IDA PMID:19193866
- FGB (fibrinogen beta chain): involved in, IDA (occurs in endothelial cell) PMID:10903502; IDA PMID:19193866
- FGF1 (fibroblast growth factor 1): involved in, IMP PMID:18441324
- FGF19 (fibroblast growth factor 19): involved in, IDA PMID:17623664; IDA (occurs in hepatocyte) PMID:19085950
- FGF2 (fibroblast growth factor 2): involved in, IDA PMID:17167778; IEA
- FGF21 (fibroblast growth factor 21): involved in, IDA PMID:17623664
- FGF4 (fibroblast growth factor 4): involved in, IDA PMID:17167778
- FGFR3 (fibroblast growth factor receptor 3): involved in, IMP PMID:11294897
- FGFR4 (fibroblast growth factor receptor 4): involved in, IMP PMID:21653700; IBA
- FGG (fibrinogen gamma chain): involved in, IDA (occurs in endothelial cell) PMID:10903502; IDA PMID:19193866
- FLT4 (fms related receptor tyrosine kinase 4): involved in, IMP PMID:11532940; IEA
- FPR2 (formyl peptide receptor 2): involved in, IGI with APP, MARCO PMID:20141570; IMP (occurs in astrocyte; occurs in microglial cell) PMID:20141570; ISS (occurs in microglial cell; part of cellular response to amyloid-beta; occurs in astrocyte; part of cellular response to amyloid-beta)
- FSHR (follicle stimulating hormone receptor): involved in, IDA PMID:24058690
- GAREM1 (GRB2 associated regulator of MAPK1 subtype 1): involved in, IMP PMID:19509291; IEA
- GAS6 (growth arrest specific 6): acts upstream of or within, IDA PMID:15184064
- GCNT2 (glucosaminyl (N-acetyl) transferase 2 (I blood group)): involved in, IMP PMID:21750175
- GLIPR2 (GLI pathogenesis related 2): involved in, IDA (occurs in epithelial cell of proximal tubule) PMID:23516513
- GPER1 (G protein-coupled estrogen receptor 1): involved in, IDA PMID:20551055; IDA PMID:21427217; ISS; IBA; 1 more
- GPNMB (glycoprotein nmb): involved in, TAS (occurs in motor neuron) PMID:22891158; IEA
- GPR183 (G protein-coupled receptor 183): involved in, IDA PMID:21673108; IDA PMID:25297897
- GPR55 (G protein-coupled receptor 55): involved in, IDA PMID:19805329
- HAND2 (heart and neural crest derivatives expressed 2): involved in, IMP (part of cellular response to stress; occurs in adult organism; occurs in heart) PMID:24161931
- HMGB1 (high mobility group box 1): involved in, IDA PMID:22370717; IEA
- HRAS (HRas proto-oncogene, GTPase): involved in, IDA PMID:22065586
- HTR2A (5-hydroxytryptamine receptor 2A): involved in, IDA PMID:19057895; IEA
- HTR2B (5-hydroxytryptamine receptor 2B): involved in, IDA PMID:19057895
- HTR2C (5-hydroxytryptamine receptor 2C): involved in, IDA PMID:19057895
- IAPP (islet amyloid polypeptide): involved in, IGI with ComplexPortal:CPX-3187, RAMP3, CALCR (part of amylin receptor signaling pathway) PMID:22500019
- ICAM1 (intercellular adhesion molecule 1): involved in, IMP (occurs in endothelial cell) PMID:10903502
- IGF1 (insulin like growth factor 1): involved in, IMP PMID:19578119; IMP (occurs in trophectodermal cell) PMID:24508636
- IL13 (interleukin 13): involved in, NAS PMID:38291404
- IL13RA2 (interleukin 13 receptor subunit alpha 2): involved in, NAS PMID:38291404
- IL1B (interleukin 1 beta): involved in, IDA (part of inflammatory response; occurs in aortic smooth muscle cell; part of interleukin-1-mediated signaling pathway) PMID:19727662
- IL26 (interleukin 26): involved in, IDA PMID:18483078
- KDR (kinase insert domain receptor): involved in, IMP (part of VEGF-activated neuropilin signaling pathway) PMID:24863063; IEA
- LGALS9 (galectin 9): involved in, IMP (occurs in mast cell) PMID:24465902; IMP (occurs in dendritic cell, human; happens during cellular response to virus; causally upstream of positive regulation of dendritic cell chemotaxis) PMID:25754930
- MAP2K1 (mitogen-activated protein kinase kinase 1): involved in, IMP PMID:24375836
- MAP2K7 (mitogen-activated protein kinase kinase 7): involved in, IMP PMID:28111074
- MAP3K12 (mitogen-activated protein kinase kinase kinase 12): involved in, IMP PMID:28111074
- MAPK3 (mitogen-activated protein kinase 3): involved in, IMP PMID:19664780
- MARCO (macrophage receptor with collagenous structure): involved in, ISS (occurs in astrocyte; occurs in microglial cell); IEA
- MC5R (melanocortin 5 receptor): involved in, IDA PMID:19428994; ISS; IEA
- MFHAS1 (multifunctional ROCO family signaling regulator 1): involved in, IMP PMID:23327923
- MIF (macrophage migration inhibitory factor): involved in, IDA PMID:12782713; IDA PMID:17045821; IGI with DDT (occurs in macrophage) PMID:21817065; IEA
- MIR21 (microRNA 21): involved in, IDA (part of fat cell differentiation; occurs in mesenchymal stem cell; part of osteoblast differentiation; occurs in mesenchymal stem cell) PMID:23239100; ISS (occurs in cardiac muscle cell); ISS (occurs in fibroblast of cardiac tissue); ISS (occurs in cardiocyte)
- MIR23A (microRNA 23a): involved in, IGI with RNAcentral:URS0000183BED_9606 (occurs in endothelial cell of umbilical vein; part of cellular response to vascular endothelial growth factor stimulus) PMID:21536891
- MIR24-1 (microRNA 24-1): involved in, ISS (occurs in cardiac muscle cell)
- MIR27A (microRNA 27a): involved in, IGI with RNAcentral:URS000059311D_9606 (occurs in endothelial cell of umbilical vein; part of cellular response to vascular endothelial growth factor stimulus) PMID:21536891; ISS (occurs in cardiac muscle cell)
- MIR27B (microRNA 27b): involved in, IGI with RNAcentral:URS00003B95DA_9606 (occurs in endothelial cell of umbilical vein; part of cellular response to vascular endothelial growth factor stimulus) PMID:21536891
- MIR519D (microRNA 519d): acts upstream of, IDA PMID:29093007
- MIRLET7B (microRNA let-7b): involved in, IDA (part of cellular response to reactive oxygen species; occurs in mesenchymal stem cell of the bone marrow) PMID:26296645
- MOS (MOS proto-oncogene, serine/threonine kinase): involved in, IDA PMID:34779126
- MT3 (metallothionein 3): involved in, IDA (occurs in cerebral cortex; occurs in endothelial cell) PMID:18295594; IBA
- MTURN (maturin, neural progenitor differentiation regulator homolog): involved in, IMP PMID:24681962
- NAMPT (nicotinamide phosphoribosyltransferase): acts upstream of, IDA (part of inflammatory response; occurs in aortic smooth muscle cell) PMID:19727662
- NDRG4 (NDRG family member 4): involved in, IDA PMID:12755708; ISS; IBA
- NECAB2 (N-terminal EF-hand calcium binding protein 2): involved in, IDA PMID:19694902
- NODAL (nodal growth differentiation factor): involved in, IMP (part of nodal signaling pathway) PMID:21116837
- NOTCH1 (notch receptor 1): involved in, IDA (part of cellular response to tumor cell) PMID:11306509; IEA
- NOTCH2 (notch receptor 2): involved in, IDA (part of cellular response to tumor cell) PMID:11306509; IEA
- NPNT (nephronectin): involved in, ISS (happens during osteoblast differentiation) PMID:15754038
- NPS (neuropeptide S): involved in, IDA PMID:26865629
- NPSR1 (neuropeptide S receptor 1): involved in, IDA PMID:26865629; IEA
- NRG1 (neuregulin 1): involved in, IMP PMID:20682778
- NRP1 (neuropilin 1): involved in, IEA; ISS PMID:23639442
- NRXN1 (neurexin 1): involved in, IDA (occurs in cerebral cortex neuron) PMID:26078884
- NTRK1 (neurotrophic receptor tyrosine kinase 1): involved in, IDA PMID:15488758
- OR2AT4 (olfactory receptor family 2 subfamily AT member 4): involved in, IMP PMID:24999593
- P2RY6 (pyrimidinergic receptor P2Y6): involved in, IDA (occurs in aortic smooth muscle cell) PMID:28277742
- PDE8A (phosphodiesterase 8A): involved in, IMP PMID:23509299; IBA; IEA
- PDE8B (phosphodiesterase 8B): involved in, IBA
- PDGFA (platelet derived growth factor subunit A): involved in, IDA PMID:11788434; IBA
- PDGFB (platelet derived growth factor subunit B): involved in, IDA PMID:11788434; IDA PMID:16530387; IDA PMID:17942966; IBA
- PDGFC (platelet derived growth factor C): involved in, IBA
- PDGFD (platelet derived growth factor D): involved in, IBA
- PDGFRA (platelet derived growth factor receptor alpha): involved in, IMP PMID:10734113
- PDGFRB (platelet derived growth factor receptor beta): involved in, IMP PMID:21679854; ISS; IEA
- PHB1 (prohibitin 1): involved in, IMP PMID:22417827
- PHB2 (prohibitin 2): involved in, IMP PMID:22417827
- PLA2G2A (phospholipase A2 group IIA): involved in, IDA PMID:22837859
- PLA2G5 (phospholipase A2 group V): involved in, IDA PMID:22837859
- PRKCZ (protein kinase C zeta): involved in, IMP PMID:11035106
- PRXL2C (peroxiredoxin like 2C): involved in, IMP PMID:29901208
- PTK2B (protein tyrosine kinase 2 beta): involved in, IMP PMID:7544443
- PTPN11 (protein tyrosine phosphatase non-receptor type 11): involved in, IMP PMID:28074573; IBA
- PTPN22 (protein tyrosine phosphatase non-receptor type 22): involved in, IMP (occurs in monocyte; happens during cellular response to muramyl dipeptide; occurs in monocyte; part of lipopolysaccharide-mediated signaling pathway) PMID:23991106
- PTPRC (protein tyrosine phosphatase receptor type C): involved in, ISS (occurs in T cell; part of membrane raft distribution; part of regulation of T cell receptor signaling pathway); IEA
- PYCARD (PYD and CARD domain containing): involved in, IMP PMID:21487011; IEA
- RAMP3 (receptor activity modifying protein 3): involved in, IGI with ComplexPortal:CPX-1134, CALCR (part of amylin receptor signaling pathway) PMID:22500019
- RAPGEF2 (Rap guanine nucleotide exchange factor 2): involved in, IDA PMID:16272156; IDA PMID:23800469; IEA
- S100A7 (S100 calcium binding protein A7): involved in, IDA PMID:18606705
- SCIMP (SLP adaptor and CSK interacting membrane protein): involved in, IDA PMID:21930792; IEA
- SEMA7A (semaphorin 7A (JohnMiltonHagen blood group)): involved in, IDA PMID:12879062; IEA
- SERPINF2 (serpin family F member 2): involved in, IDA (occurs in fibroblast) PMID:20008146
- SLAMF1 (signaling lymphocytic activation molecule family member 1): involved in, IDA PMID:20231852
- SLC30A10 (solute carrier family 30 member 10): acts upstream of, IDA PMID:26728129
- SPRY2 (sprouty RTK signaling antagonist 2): involved in, IMP PMID:18070883
- TEK (TEK receptor tyrosine kinase): acts upstream of or within positive effect, IMP PMID:18425120 | involved in, IDA PMID:19615361
- TGFB1 (transforming growth factor beta 1): involved in, IDA PMID:25310401
- THPO (thrombopoietin): involved in, ISS; IBA; IEA
- TIRAP (TIR domain containing adaptor protein): involved in, IMP PMID:11544529
- TMEM219 (transmembrane protein 219): involved in, NAS PMID:38291404
- TNF (tumor necrosis factor): involved in, NAS (part of tumor necrosis factor-mediated signaling pathway) PMID:18606301
- TNFRSF11A (TNF receptor superfamily member 11a): involved in, IMP (part of tumor necrosis factor-mediated signaling pathway) PMID:18606301
- TNFSF11 (TNF superfamily member 11): involved in, IDA (part of tumor necrosis factor-mediated signaling pathway) PMID:18606301
- TREM2 (triggering receptor expressed on myeloid cells 2): involved in, IDA (occurs in myeloid dendritic cell; part of dendritic cell differentiation) PMID:11602640; IMP PMID:27995897; IBA; IEA
- VEGFA (vascular endothelial growth factor A): involved in, IDA (part of vascular endothelial growth factor signaling pathway) PMID:23639442; IMP (part of VEGF-activated neuropilin signaling pathway) PMID:24863063
- VEGFB (vascular endothelial growth factor B): involved in, IDA PMID:18259607

Genes annotated directly: involved in, IEA (23):
- NPY5R (neuropeptide Y receptor Y5)
- NGF (nerve growth factor)
- CASR (calcium sensing receptor)
- NELFE (negative elongation factor complex member E)
- FGF23 (fibroblast growth factor 23)
- INHBA (inhibin subunit beta A)
- HAVCR2 (hepatitis A virus cellular receptor 2)
- ACTA2 (actin alpha 2, smooth muscle)
- GCG (glucagon)
- CFLAR (CASP8 and FADD like apoptosis regulator)
- GPBAR1 (G protein-coupled bile acid receptor 1)
- DNAJC27 (DnaJ heat shock protein family (Hsp40) member C27)
- ITGB3 (integrin subunit beta 3)
- NPY (neuropeptide Y)
- GNAI2 (G protein subunit alpha i2)
- ADORA2A (adenosine A2a receptor)
- TRPV4 (transient receptor potential cation channel subfamily V member 4)
- NOX4 (NADPH oxidase 4)
- AKAP12 (A-kinase anchoring protein 12)
- DRD2 (dopamine receptor D2)
- EPO (erythropoietin)
- SRC (SRC proto-oncogene, non-receptor tyrosine kinase)
- DDR2 (discoidin domain receptor tyrosine kinase 2)

Genes annotated directly: involved in, ISS; IEA (9):
- CARD9 (caspase recruitment domain family member 9)
- CD36 (CD36 molecule (CD36 blood group))
- CSF1R (colony stimulating factor 1 receptor)
- F2R (coagulation factor II thrombin receptor)
- FFAR4 (free fatty acid receptor 4)
- P2RY1 (purinergic receptor P2Y1)
- PRKCA (protein kinase C alpha)
- PRKD2 (protein kinase D2)
- RAP1A (RAP1A, member of RAS oncogene family)

Genes annotated directly: involved in, ISS (8):
ABCA7, APELA, CIB1, FGFR2, MIR126, NOD2, OPRM1, TIPE3

Shown not to apply (1):
- NTRK1 : involved in, IDA PMID:15488758

Complexes and other annotated entities (4):
- hsa-miR-23b-3p: involved in, IGI with RNAcentral:URS00005540D2_9606 (occurs in endothelial cell of umbilical vein; part of cellular response to vascular endothelial growth factor stimulus) PMID:21536891
- TMEM219-Interleukin-13 decoy-receptor-ligand alpha 2 complex: involved in, NAS PMID:38291404
- Amylin receptor 3 complex: involved in, IGI with ComplexPortal:CPX-1134 (part of amylin receptor signaling pathway) PMID:22500019
- Amyloid-beta protein 42 oligomeric complex: involved in, IGI with ComplexPortal:CPX-3187, RAMP3, CALCR (part of amylin receptor signaling pathway) PMID:22500019; ISS (occurs in hippocampal formation)

Identifier: GO:0070374
Synonyms: positive regulation of ERK1 and ERK2 signaling pathway; positive regulation of ERK1 and ERK2 signalling pathway; positive regulation of ERK1/2 cascade; up regulation of ERK1 and ERK2 cascade; up-regulation of ERK1 and ERK2 cascade; upregulation of ERK1 and ERK2 cascade
Parent terms: is a positive regulation of MAPK cascade; is a regulation of ERK1 and ERK2 cascade
Regulates: positively regulates ERK1 and ERK2 cascade
